# mof (males absent on the first)

Organism: Drosophila melanogaster
Source: ChIP-Atlas target genes
Method: ChIP-seq peaks within 1 kb of the transcription start site, averaged over public experiments; at most 1,000 genes are listed

Genes ranked by mean peak score (1000):
ORY Tlk unc-5 alpha-Man-IIb omd flfl Lac CG17698 Abl Hr39 CG31626 apt CG11964 Naprt Rala Rho1 Jupiter CG4612 Brca2 Tm1 bun Sar1 cno Galphai px
CG9171 Tmhs Aprt Mpcp2 CG43246 ACC osa Rtnl1 Ptx1 smg CG5087 Rab26 Pc fs(1)h TER94 CG5674 Sec61alpha CG7692 trbd dmt bol CG13917 Socs36E CG17681 Top2
CG10026 MCU CG3548 ATPsynF ftz-f1 mtd Hers gro shot JYalpha Daxx Pax mRpL11 HtrA2 Lk6 Sap47 dco CG3638 mam lbe CG13085 Alp12 Meltrin Pgk CG9175
msn RpL18A MESR4 lectin-22C Su(dx) InR neur THADA CG8677 mys CG8414 CG2246 heph Ubc6 PhKgamma CG4293 Appl CG10602 CG6051 Ugt316A1 Sfxn2 imd Dp1 dome Ubqn
ush CG2991 kis CG43658 Tpst CG46311 Mapmodulin smid SMSr CG12054 CG6073 CG34130 ATPsynC CG32486 PAN3 coro CG4238 larp Mob2 timeout CG34308 nemy eIF4E1 mRpL13 AGO1
ro T48 rdx TAF1C-like MESK2 ckn CG17746 CG43693 alph CG31041 pod1 CG9902 Unc-115a RN-tre zpg Rexo5 Larp4B fal Trp1 Hnf4 RpL30 trx PRL-1 eEF1alpha1 eIF1A
Vps39 pico cpo tko Gpdh1 Rab35 Hmgs D19B CG43293 mTTF Nup205 cindr Sfp26Ad Snx27 CG13096 mus301 Setx Gbeta76C CG8765 Men-b Pde11 for cib Tsp42Ee Tsp42Ed
CG42788 trc RpL7 Ripalpha sowah Rme-8 dock CG3862 CG13430 BORCS7 lace CG11030 vib Su(var)2-HP2 Sec61beta CG42340 CG3918 mld Lpin CG31021 CG2519 eIF4G2 CG33111 Pka-R2 CG12128
Wdr62 RpS21 CG3104 Sin3A RpL23 Glyp CG4259 CG13531 Dlg5 CG4970 RpS29 grp C3G UQCR-Q alt CG7655 SNF4Agamma Hacd2 nanos CG11779 Fmr1 CG6966 DPCoAC CG5180 lilli
NTPase CG15160 MFS10 Gp150 FAM21 CG11180 Nup44A RpS30 Tfb5 CG31917 Ube4B mtTFB1 Ccdc56 CG11658 Vha68-2 Ilk Trmt112 CG6621 Cpsf160 Asx CG18011 cic cnn Golgin97 Mbs
tkv CG3358 CG17834 skd kibra CG42724 mEFTs Dhc36C elB NSD BOD1 RpS11 RpL41 NaCP60E RpL7-like JhI-21 CG34164 bark fl(2)d CG13339 N CG10286 Taf1 Hph Orai
nej Pp2B-14D c12.2 c12.1 jvl yrt Tsp96F SppL Pde8 Atox1 RabGGTa GstS1 Spn88Eb Mau2 Bx RhoGAP19D CG1812 CG42324 CG32267 CG14971 beta-PheRS Ufd1 NaPi-III Ptpmeg2 Pino
shn Chc Vha55 Snx3 SCCRO4 Pex23 Polr2J CG15141 Polr2F Atpalpha Gyf 18w Bacc chic E2f1 RpL23A lap CG10055 hppy CheA56a CG30122 gudu CG5149 raskol spag
DnaJ-60 CG42568 RtGEF La CG1354 bchs Rubicon Myo31DF CG6094 CrebB CG33170 CG33169 alien Try29F CG18661 Sirup CG7227 Nadk1a Tgi Abp1 spoon Eip75B mib1 Mef2 oc
Vha16-1 Oatp30B CG2924 CG14450 CG11367 CG5916 Mic26-27 Mms19 Kat60 ast S Sirt2 CG4360 Hsp68 grsm Spc25 Vps33B Fur1 jar P5cr-2 CG5823 mub ctrip Chchd3 CG2003
Ziz Bicra CG6479 aux Plc21C CG31516 primo-2 primo-1 Argp sgll CG2993 csw stwl CG3919 beta-Man sp3 Polr2H CG11247 RhoU Naxe CSN6 Su(H) CIAPIN1 14-3-3zeta Msp300
CG32221 mRpL47 Kdm3 CG8176 Alh fy emb Tpr2 RpS28a Mgat2 Axn Tapdelta CG10139 Galphao CG12895 Sfmbt CG5439 CG43925 PlexB kuz bs unc MED25 Hs6st CG15445
Uba1 jbug CG5292 CG31886 jagn Pex11 CG8320 CG8314 step RpL34b CG31957 Sf3a1 Irc Hmbs CG2211 Vha44 Capr Ire1 Mrm2 Nf-YB CG10462 raw Set2 CG1998 plx
Rab23 Glo1 Pcif1 Ptp10D Hsp110 sba CG31141 Cdk2 Sap-r RNASEK Ten-m eIF4A tacc prod CG8306 VhaPPA1-1 Lrr47 Fatp1 Dis3 Rrp5 Usp15-31 Rabex-5 CtBP crp Ald1
Ssdp CG7985 CG10038 Eip63E cg Lam Hel25E scrib plum msl-1 CG10336 CG3626 Hydr1 CG18659 HDAC6 CG9114 PolA2 CG31064 Claspin brat Rs1 UbcE2M Dhps P58IPK mago
Tmtc3 fry Nelf-A CG3337 chm SMC1 CG10011 Klp98A CASK alpha-Man-Ib Pdhb ND-B18 ssp2 Nxf3 Meics Pi3K68D CG2224 CDase IKKepsilon CG31678 RpL37A Moe PolrMT CG14339 Trf2
inc CG15117 tapas Sxl Fibp Deaf1 stl CycB Dhpr Pldn CG14135 dmpd Pfrx D19A CG3407 CG10600 CG42613 CG10561 p23 ERR Atg18a wda Pex11c CG30184 LeuRS-m
Dhc64C yem Ctl2 Rrp42 Prosbeta1 CG31522 CG14795 CG10365 inv tai Mat1 Mtl CG5611 Pka-C1 mi RabX1 rdgBbeta Prp16 dgt3 Prosalpha3 CG8089 CG7544 mtgo CG11050 Zip99C
CG34133 cnc Hsp70Ba unc-4 tun CG8249 conv Sps1 E5 CG5721 mts Rack1 CG6282 CG5989 CG7386 Cypl CG8132 CG2790 CG12851 cana spi tmod CG30020 hiw mor
Hel89B Spec2 SelT Dph4 CG8834 CG8520 CG12581 CG4502 puml TTLL12 PolA1 CG31637 Hipk prage mura milt Eaf Diap1 TfIIEalpha ave Rpn6 Pym CG11882 ec Rtf1
eIF3a CG1074 pkaap Pits CG14903 Vps16A TrpRS eIF2gamma Su(var)3-9 Set Sgt KLHL18 GCC185 hoip l(3)80Fg Rbf2 CG32856 Csk Bub1 Nin clu CG14322 Fib CG3085 toc
kay ball Snp His2Av dnc Papss CG17712 CG17648 Ppcs Lnk smo CG17078 eca CG32939 CG18542 RpL13A Svil lola SLIRP2 Mkk4 msk Arp3 klar eRF1 pnr
CG33144 spg blot CG16717 Apc sky RagC-D Atxn7 Pcyt1 CG9776 CG32313 CG14645 Cul1 CG12159 l(3)psg2 sesB CG31279 par-1 CG8950 Mov10 CG33502 CG32857 CG32500 Pof CG4806
CG33228 roq CG5510 snRNP-U1-C gukh dsd Tusp Abd-B en NAT1 TTLL4A E(var)3-9 CG11975 Vti1b Vha100-2 Rop Ras64B Jasper CG15528 Tpi CG13501 CG9921 Nrg blw CG42260
oaf Slh Sema2a wnd Exn Pex1 Mrp4 comm CPT2 CG10949 Arpc2 CG8441 l(2)34Fd Rab14 CG1416 htk psq corto CG1965 CG1105 CG6833 Amph Rbbp5 Unc50 CG8043
CG11755 dre4 zip uzip Rfx Cyfip Fkbp39 Rpn1 woc Serinc tara Alg3 CG3939 pigs esc bcn92 vas solo alpha-Man-Ia TfIIS Fem-1 lolal Tpc1 Bro Drp1
puc Elp6 hts Dic1 BCL7-like Hacl Dyrk3 Cadps Bre1 Dlic Spt20 Cpr EndoGI elm MED27 fax boca Vps13 Rpe mIF2 Ctr9 Nt5a Gyc76C CG42637 aPKC
RpL3 CG6693 CG42446 CG17931 Drat CG17816 ArgRS-m Dronc CG6685 Pglym78 prd1 Zdhhc8 RanBPM Atg1 wrd pk RanGAP Hs2st Sox14 PDZ-GEF eIF3l Nrx-IV Nf-YA Bet3 nudC
CG9674 p24-2 Unc-115b QIL1 sktl pum nub mRpL53 Idh3b CG33155 CG13907 SoYb Ndf CG31875 grn ash1 Taf6 tweek osi Smyd4-4 SkpB RpS23 botv Tmem18 DUBAI
RpL14 Nelf-E lute Sry-delta Arc2 Ino80 Aptx glo COX5A PGRP-LE Rcc1 CG9304 bves Stt3A E(Pc) Gdap2 CG13306 ck Tsp86D SelR Sema1a RnpS1 Rad60 EloA tral
sti CG8613 grnd CG10283 CG32452 ArfGAP3 CG15362 CG15356 msps Nf1 Pop2 ZnT49B CG8778 Mtap CG6550 rtv Ntan1 CG2017 retm frj Dap160 foi GstO1 Top1 Not1
Nt5c Lim1 BTBD9 Atg8a Agps stx ras HisCl1 sra Bin1 jing atl Srg3 l(2)k09022 orb Boot Dmtn Atg18b Moca-cyp Gfat2 CG44001 CG44000 CG33995 CG31650 gem
Pez CG46319 CG31683 CG18858 Hmt4-20 Keap1 CG13506 bug Diap2 ppk29 eEF5 Epg5 Adar squ Mpc1 kuk CG11357 sob CG5757 CG5098 RpS12 Adk2 pst Sec63 CG11883
Obp28a RpL22 Hsp70Bc ema hyx CG4390 ATPsynO CG5946 CG11597 Dus1 CG34250 GstE12 nsl1 Utx CG5953 CG1227 Dtwd2 mad2 CG32264 msl-2 ND-PDSW CG7029 UbcE2H Cdc6 Bulli
CG10147 RpL24-like CG5276 fwe bi CG2321 CG2006 wapl ERp60 CG42748 Lap1 RpL10Ab RpL11 CG6928 CG15536 Srp14 EloB l(2)gd1 STUB1 Reps Cdc16 CG32243 l(3)73Ah CG32163 Acsl
